# regulation of B cell differentiation

Organism: Xenopus laevis
Source: Gene Ontology annotations
Aspect: biological process
Evidence codes: ISS sequence or structural similarity

Any process that modulates the frequency, rate or extent of B cell differentiation.

Genes annotated directly (2):
- zfp36l2.S (ZFP36 ring finger protein-like 2 S homeolog): acts upstream of or within, ISS
- zfp36l2.L (ZFP36 ring finger protein-like 2 L homeolog): acts upstream of or within, ISS

Identifier: GO:0045577
Synonyms: regulation of B lymphocyte differentiation; regulation of B-cell differentiation; regulation of B-lymphocyte differentiation
Parent terms: is a regulation of lymphocyte differentiation; is a regulation of B cell activation
Regulates: regulates B cell differentiation
